positive regulation of ATP-dependent activity
Xenopus tropicalis, Gene Ontology annotations

Any process that activates or increases the rate of an ATP-dependent activity.

Identifier: GO:0032781
Synonyms: positive regulation of adenosinetriphosphatase activity; positive regulation of ATPase activity; up regulation of ATPase activity; up-regulation of ATPase activity; upregulation of ATPase activity
Parent terms: is a regulation of ATP-dependent activity; is a positive regulation of molecular function
Aspect: biological process
Evidence codes: ISS sequence or structural similarity

Genes annotated directly (1):
- rgn (regucalcin): acts upstream of or within, ISS
